PHF1 (PHD finger protein 1)
Homo sapiens, ChEA3 tissue library, cervix

Content: genes co-expressed with the factor in samples of this tissue

Co-expressed genes (300):
SBNO2, DGKQ, PPP1R12C, SIPA1, LRCH4, CD151, FHIP2B, RGL2, HDAC7, CORO7, CORO1B, BCAR1, ABHD17A, SLC75A1, SLC39A13, ARHGAP4, GSDMD, RP5-1187M17.10, MIB2, EGLN2, SBF1, LMF2, TMC6, TYK2, FBRS,
RNPEPL1, AP5Z1, FAM53B, PNKP, MTCH1, RHBDF1, ZNF513, PDLIM7, TMEM79, JUND, CIMAP1B, JUNB, NFKB2, MAP3K6, MIDN, CYBC1, RELB, BBC3, TMEM132A, RFNG, SLC49A3, STK11IP, SOCS3, FBXW5, HIP1R,
STARD3, ARFGAP1, FLYWCH1, MAPK8IP3, SIGIRR, ARRDC1, ZFYVE28, MVD, PFKL, HDAC10, RNH1, PNPLA2, HELZ2, CDC42EP4, PLXNB3, TMEM259, SGSM3, CIC, ARHGEF10L, SPSB3, RP11-1212A22.1, FOSL2, CAPN15, DAPK3, LIME1,
PIM3, TEAD3, BAX, PCED1A, ARHGAP45, ZBTB7B, PIP5K1C, TCIRG1, RELT, GUK1, DCAF15, EPS8L2, TSPAN4, PKD1P5, PRRC2A, PLEKHG5, EML3, DGKZ, POFUT2, RHOT2, BAIAP2, PPP6R2, EEIG1, PLXNB1, KDM6B,
TMEM115, ZSWIM4, TNK2, BOK, BRD1, ENGASE, CHMP1A, TPRA1, TYMP, HSF1, SLC25A25, TRADD, PLEKHF1, PTOV1, MKNK2, ZNF276, KDM4B, PKD1, MYL5, ERBB2, ARHGAP27, ANKRD9, PNPLA6, PARP10, FASTK,
ZFPM1, EGFL7, TNRC18, ZC3H3, UBXN6, SSBP4, AP5B1, ABHD8, HCFC1, C8orf82, BAHCC1, PLXNB2, TP53I13, ARAP1, GALNS, H4C11, MAP3K11, ZDHHC8, BRAT1, RP11-216M21.1, RNF123, ATG4D, SLC26A11, CAPN10, TRAPPC14,
MGAT4B, CDKN1A, SHARPIN, R3HDM4, PPEF2, MAFG, DENND4B, CTDSP1, REXO1, TUBGCP6, MAPK7, CTU2, ATXN7L3, SLC38A10, TAF1C, ARHGAP23, PIGQ, CASKIN2, TRMT61A, CDK10, TOR4A, DVL1, H2AC20, ZBTB4, MELTF,
AMDHD2, ARHGEF1, PLEKHM2, NAPRT, TMEM150A, DUS1L, TRIM47, GLI4, E4F1, OGFR, GTPBP1, PLEKHH3, KLHL21, TMEM129, STK11, RAB11FIP3, DVL2, FAAP100, FCSK, GAK, PHRF1, PCNX3, SMIM29, H2AX, GPSM1,
NT5C, GPR137, PKMYT1, AKT1, IP6K1, KB-226F1.4, HGS, MED15, UAP1L1, TNFRSF12A, ABTB1, CSNK1G2, FAAH, KLHL17, CHTF18, SNRNP70, SACK1E, LIMD2, SLC4A2, ANAPC2, N4BP3, BAG6, SEMA4C, HES4, DPP7,
NBEAL2, MAPK12, RP1-34B20.21, FBXL19, CASZ1, ZNF598, LZTR1, TBL3, IER5L, NRSN1, LMNA, HYAL2, HEXD, MGRN1, FGFR3, TSSC4, TNS1, TSC2, LRRC14, MXD4, EME2, RAI1, GMPPB, GNA11, IRF2BP1,
ABTB2, SCRN2, SLC26A6, FUT7, XIRP1, PLD2, PGAP3, ACADS, SEPTIN9, TRABD, H3C2, PER1, MIIP, MAP3K10, UNC13D, SMARCD2, NOTUM, ROBO3, ADCK5, IL17RC, SQSTM1, NCDN, GIGYF1, ARSA, NSMF,
CNOT12, CTSD, NLRC5, ATG4B, SLC16A3, PITPNM1, PISD, LENG9, LENG8, ESAM, SPPL2B, DNM2, STK25, KMT2B, WDR18, SCARF2, PGAP6, WDR90, YJU2B, ZMIZ2, H3C8, MAP3K3, LRP1, XAB2, FAM53A
